Set: MP_ABNORMAL_TOTAL_RETINA_THICKNESS
Species: Mus musculus
Database: MSigDB 2026.2.Mm, Mammalian Phenotype Ontology
Description: increased or decreased width of the retina through the center plane
Exact source: MP:0011963

Members (257):
9930012K11Rik, Abitram, Acads, Ackr3, Adgrg1, Adgrg7, Adipor1, Ahsa2, Aldh1a3, Aldoa, Ambra1, Ankrd10, Ankrd27, Ap1ar, Ap4e1, Aph1a, App, Aqp6, Arhgef40, Arsg, Arvcf, Atoh7, Atp13a4, Atp5mc2, Atxn7l3,
Bahd1, Bbs10, Bcl7a, Bcl7b, Bicdl1, Bmp4, Brd4, Bscl2, C1qtnf5, Cacng7, Carmil2, Cbl, Ccdc125, Ccdc181, Ccnd1, Ccnt2, Cdsn, Cep19, Cep250, Cep63, Cep76, Cerkl, Cfap418, Chpf, Chst10,
Cldn12, Clpsl2, Cnga1, Cngb1, Colgalt2, Cox14, Crybb1, Csk, Cstb, Ctsh, Cwc27, Cyp4f16, Cyp4v3, Cyp7b1, D16Ertd472e, Dbn1, Dbnl, Dcaf7, Dhdds, Dhx40, Dnajc27, Dram2, Dscaml1, Dusp11, Dyrk1b,
Efcab14, Eif4g1, Eif4h, Emg1, Epc2, Epor, Esyt2, Evi5l, Fastkd2, Fbxw9, Fezf2, Frem2, Fscb, Fscn2, Ftsj1, G3bp1, Gdf5, Ginm1, Gins4, Gkap1, Gli3, Gnb1, Gngt2, Grk1, Gstz1,
Hdac2, Hibadh, Hipk3, Hmga1, Hmmr, Hnf4a, Hrh4, Idua, Ift56, Igfbp3, Impdh1, Ino80d, Iqce, Iqsec3, Irf3, Irs2, Jcad, Kansl1l, Kcnb1, Kcnv2, Klk5, Kyat1, Lamb2, Lamtor5, Laptm4a,
Large2, Lca5l, Lct, Lep, Lpcat1, Lrp5, Lypla1, Mab21l1, Map7d3, Mapkap1, Mapt, Marcksl1, Mbd5, Mccc1, Med25, Mertk, Mettl23, Mmd, Mmp11, Mogat1, Mpp2, Mrm2, Mtcl2, Mtmr12, Nacc1,
Ncam1, Ncs1, Ndufa8, Ndufs7, Nek1, Neurod2, Nlrp2, Nmnat1, Npepps, Nr1d1, Nubp2, Nudt13, Nudt5, Nup62, Oplah, Optn, Parp1, Pde4dip, Pde6b, Pdhx, Pgam5, Pigq, Pitx2, Pkia, Pkig,
Plscr1, Pmepa1, Pom121, Ppp2cb, Ppp4r3b, Ppt1, Prkab1, Prkd3, Prox1, Prph2, Prr35, Prss56, Ptbp2, Pth1r, Rabgap1, Rbm39, Rbp4, Rd3, Rho, Rimoc1, Rnf10, Rnf38, Rnf44, Rnft2, Rps6kc1,
Rspo1, Rtn4, Rundc3a, Rundc3b, Sarnp, Satb1, Sbk1, Scrib, Sdc2, Sh3pxd2b, Slc25a10, Slc44a1, Slc6a6, Slc7a14, Spg21, Strn4, Stx1a, Stx5a, Sun1, Syne2, Syngr3, Synrg, Taf6, Tatdn2, Tbl1xr1,
Ten1, Thra, Timm50, Tlcd3b, Tle1, Tmem106b, Tnks, Trib2, Trim3, Trim44, Trim59, Ube3c, Unc119, Uso1, Vldlr, Vps37d, Vsx2, Wdr45, Wdr81, Wdsub1, Wipi2, Wrnip1, Wsb2, Yipf5, Ywhab,
Zbtb5, Zdhhc5, Zfp445, Zfp580, Zfp592, Zfp871, Zscan21
